Organism: Drosophila melanogaster
Source: Alliance of Genome Resources disease annotations
Evidence codes: IEA electronic annotation

Associated genes (1):
- AIF (Apoptosis inducing factor): implicated via orthology, IEA based on AIFM1 (Hsa)

Disease: combined oxidative phosphorylation deficiency 6
A combined oxidative phosphorylation deficiency that has material basis in hemizygous mutation in the AIFM1 gene on chromosome Xq26.1.
Identifier: DOID:0111502
Synonyms: COXPD6; mitochondrial encephalomyopathy due to combined oxidative phosphorylation defect 6; mitochondrial encephalomyopathy due to COXPD6; severe X-linked mitochondrial encephalomyopathy; X-linked mitochondrial encephalomyopathy
Parent terms: is a combined oxidative phosphorylation deficiency; is a X-linked recessive disease; is a mitochondrial encephalomyopathy
